Gene set: TG(18:1(9Z)/15:0/20:4(8Z,11Z,14Z,17Z))
Species: Homo sapiens
Database: Harmonizome dataset HMDB Metabolites of Enzymes
Link: http://www.hmdb.ca/metabolites/HMDB49736
Set type: metabolite
Association: protein-metabolite associations by manual literature curation
Measurement: association by literature curation

Genes (34):
APOA1 APOA4 APOA5 APOB APOC3 APOE CD36 CEL CES1 CETP CPT1A CPT1B CPT2 DGAT1 DGAT2 LIPA LIPC LIPE LIPF LIPG LPL MGLL MOGAT1 MOGAT2 MOGAT3
MTTP P4HB PLB1 PNLIP PNLIPRP1 PNLIPRP2 PNPLA3 PNPLA4 SLC27A1
